Organism: Homo sapiens
Source: Enrichr library Rare Diseases AutoRIF Gene Lists
Set type: genes associated with a disease
Resource: https://amp.pharm.mssm.edu/geneshot/

Genes (104):
ABO, ACE, AHR, ANG, APC, APOB, APOE, APP, ARC, ATOX1, ATP7A, ATP7B, BAD, BAX, BCR, BDNF, BRAF, BRCA1, BRCA2, C3, CAD, CASP3, CCL2, CD14, CD34,
CD4, CD40, CD68, CDKN2A, CFTR, CHIA, COMMD1, CRP, CXCL1, CXCL10, DMD, EGF, EGFR, ERBB2, ERG, FAS, FEV, FH, FOXP3, FRY, GALE, GAN, GCKR, GPI, HBA1,
HFE, HLA-B, HLA-DRB1, HP, IL10, IL13, IL17C, ITCH, KIT, KRAS, KY, LDLR, MAF, MAK, MARCO, MOK, MSC, MTOR, MUSK, MYC, NF1, NLRP3, NOD2, NODAL, NOS2,
NSF, NUCLEOLIN, PALM, PIK3CA, POLE, POLK, PREP, PRKN, PTEN, PTGS2, REN, RHD, RHO, SCD, SRC, SRF, STAR, STAT3, TG, TLE5, TLR4, TLR9, TNF, TP53, TRPM2,
TTPA, UBC, VEGFA, ZEB2

Set: Wilson disease
